cellular response to UV-A (GO:0071492)
Homo sapiens, miEAA, GO Annotations indirect mature

microRNAs (144):
hsa-miR-623 hsa-miR-29b-3p hsa-miR-143-3p hsa-miR-130b-3p hsa-miR-4662b hsa-miR-4714-3p hsa-miR-99a-5p hsa-miR-26b-5p hsa-miR-190a-3p hsa-miR-9-3p hsa-miR-942-3p hsa-miR-603 hsa-miR-5011-5p hsa-miR-29a-3p hsa-miR-767-5p hsa-miR-363-5p hsa-miR-222-3p hsa-miR-885-3p hsa-miR-4640-5p hsa-miR-133a-5p hsa-miR-6895-5p hsa-miR-7112-5p hsa-miR-21-5p hsa-miR-8485 hsa-miR-6795-5p
hsa-miR-132-3p hsa-miR-4789-5p hsa-miR-106b-5p hsa-miR-765 hsa-miR-204-5p hsa-miR-6134 hsa-miR-8059 hsa-miR-320a-3p hsa-miR-8071 hsa-miR-574-5p hsa-let-7e-5p hsa-miR-6885-5p hsa-miR-5006-3p hsa-miR-4697-5p hsa-miR-147a hsa-miR-1-3p hsa-miR-362-3p hsa-miR-1238-3p hsa-miR-4289 hsa-miR-338-3p hsa-miR-203a-5p hsa-miR-181a-5p hsa-miR-6887-5p hsa-miR-133b hsa-miR-1268b
hsa-miR-892b hsa-miR-1237-5p hsa-miR-670-3p hsa-miR-4778-3p hsa-miR-7109-5p hsa-miR-4632-3p hsa-miR-93-5p hsa-miR-19a-5p hsa-miR-6749-3p hsa-miR-6745 hsa-miR-205-3p hsa-miR-4726-5p hsa-miR-29c-3p hsa-miR-145-5p hsa-miR-17-5p hsa-miR-451a hsa-miR-3689d hsa-miR-939-3p hsa-miR-1204 hsa-miR-96-5p hsa-miR-520g-3p hsa-miR-4789-3p hsa-miR-185-3p hsa-miR-544a hsa-let-7b-5p
hsa-miR-4684-5p hsa-miR-491-5p hsa-miR-524-5p hsa-miR-6783-3p hsa-miR-93-3p hsa-miR-4481 hsa-miR-202-3p hsa-miR-6852-5p hsa-miR-221-3p hsa-miR-92a-3p hsa-miR-4743-5p hsa-miR-211-5p hsa-miR-452-5p hsa-miR-29b-2-5p hsa-miR-3924 hsa-miR-183-5p hsa-miR-6742-3p hsa-miR-3918 hsa-miR-6851-5p hsa-miR-196b-3p hsa-miR-1343-3p hsa-miR-203a-3p hsa-miR-505-3p hsa-miR-6871-5p hsa-miR-665
hsa-miR-3138 hsa-miR-519a-3p hsa-miR-3675-3p hsa-miR-4691-5p hsa-miR-15b-5p hsa-miR-6875-3p hsa-miR-329-3p hsa-miR-125b-5p hsa-miR-138-5p hsa-miR-4755-5p hsa-miR-4426 hsa-miR-637 hsa-miR-6867-5p hsa-miR-4508 hsa-miR-30a-5p hsa-miR-218-5p hsa-miR-1292-5p hsa-miR-505-5p hsa-miR-4745-5p hsa-miR-1248 hsa-miR-496 hsa-miR-335-5p hsa-miR-136-3p hsa-miR-6792-3p hsa-miR-6784-5p
hsa-miR-1268a hsa-miR-4471 hsa-miR-9-5p hsa-miR-328-5p hsa-miR-6829-5p hsa-miR-6818-5p hsa-miR-3941 hsa-miR-708-5p hsa-miR-1277-5p hsa-miR-2277-3p hsa-miR-4647 hsa-miR-1293 hsa-miR-5010-3p hsa-miR-223-5p hsa-miR-526b-3p hsa-miR-519d-3p hsa-miR-4488 hsa-miR-377-3p hsa-miR-302a-5p
